Bowen-Conradi syndrome
Homo sapiens, Enrichr library Rare Diseases AutoRIF ARCHS4 Predictions

Set type: genes associated with a disease
Resource: https://amp.pharm.mssm.edu/geneshot/

Genes (200):
VARS1 NME2 CCT7 PES1 RANGAP1 DHX37 UBTF HDAC1 WDR5 UPF1 CHD4 CCT4 NSUN2 RPS17 C1QBP EIF4G1 MCM2 RPL12 LONP1 ZNF598 UBE2S INCENP PRKDC PRPF8 CAD
KDM5C KPNB1 MYBL2 SND1 NCAPG2 TOPBP1 PRRC2A TCF3 KIFC1 KHSRP SMARCD2 STIP1 SNRPA NOP9 NCAPD3 CNOT1 ARHGAP11A IRAK1 DHX9 EIF3A CDCA5 MCM3 RPL7A PRMT1 FTSJ3
SRRT PFAS SNRPB PPP1R14B KIF2C SHMT2 HNRNPF HNRNPM PRPS1 SRSF1 MCM7 MYBBP1A CCNA2 NONO HCFC1 RPL29 SMG5 SSRP1 CCDC86 FOXM1 NOLC1 PPM1G PTBP1 HNRNPU TSR1
TRAP1 MTA2 EEF2 XPO5 SLC1A5 ENTR1 HNRNPUL1 EIF3C HSPD1 BLTP2 SYNCRIP ELAC2 CCAR2 EIF4A1 MCM4 LMNB2 TPX2 IMPDH2 HASPIN LMNB1 NUP205 AK2 SLC4A2 XPOT U2AF2
RPL4 DDX54 E2F1 RANBP1 DDX21 TKT NACC1 TRRAP NOP14 SMPD4 RPS2P5 RPL8 RPS10 RRP1B HNRNPAB SERBP1 TARS1 GANAB HNRNPL MAZ ICMT PRPF19 IPO4 NOP2 FKBP4
PHB2 HDGF FBL PABPC4 HEATR1 CCT5 SF3B3 MTHFD1 TUFM HIRA IPO5 DAZAP1 CCT3 PPP5C CDC20 VCP ALYREF EIF4B EIF4H RPL10A FEN1 ILF3 PARP1 NOC2L USP5
IPO7 RFWD3 DDB1 RAD23B SPAG5 NCAPD2 GATAD2A LRPPRC ATAD3A RCC1 ETF1 CDC6 PA2G4 RRS1 AHCY PHB1 TCOF1 TRIM28 CLUH THOP1 PPIA HUWE1 GTF3C1 PSMD3 SNRNP200
CCT6A GCN1 SMARCD1 GEMIN4 YBX1 HSPA9 NPM3 EIF5A TOMM40 PDCD11 NUP210 EIF3B SENP3 NUP153 TFDP1 PKM FUS LARP1 MCM5 NUP188 CDC25A RCC2 PRC1 POLD1 LRRC59
